Organism: Caenorhabditis elegans
Source: Gene Ontology annotations
Aspect: biological process
Evidence codes: IBA biological aspect of ancestor

Genes annotated directly (1):
- lonp-2 (Lon protease homolog 2, peroxisomal): involved in, IBA

GO term: protein targeting to peroxisome
The process of directing proteins towards the peroxisome, usually using signals contained within the protein.
Identifier: GO:0006625
Synonyms: protein-peroxisome targeting
Parent terms: is a protein targeting; is a establishment of protein localization to peroxisome
